Compound: HALOFANTRINE HYDROCHLORIDE
Species: Homo sapiens
Database: DSigDB
Evidence: approved drug, ChEMBL activity

Targets (2):
- HSP90AA1 (heat shock protein 90 alpha family class A member 1): AC50 7270.0 nM
- IDH1 (isocitrate dehydrogenase (NADP(+)) 1): Potency 14581.0 nM
